Set: BIOCARTA_ACTINY_PATHWAY
Species: Homo sapiens
Database: MSigDB 2026.2.Hs, BioCarta pathways
Description: Y branching of actin filaments. Mammalian cell motility requires actin polymerization in the direction of movement to change membrane shape and extend cytoplasm into lamellipodia. The polymerization of actin to drive cell movement also involves branching of actin filaments into a network oriented with the growing ends of the fibers near the cell membrane. Manipulation of this process helps bacteria like Salmonella gain entry into cells they infect. Two of the proteins involved in the formation of Y branches and in cell motility are Arp2 and Arp3, both members of a large multiprotein complex containing several other polypeptides as well. The Arp2/3 complex is localized at the Y branch junction and induces actin polymerization. Activity of this complex is regulated by multiple different cell surface receptor signaling systems, activating WASP, and Arp2/3 in turn to cause changes in cell shape and cell motility. Wasp and its cousin Wave-1 interact with the Arp2/3 complex through the p21 component of the complex. The crystal structure of the Arp2/3 complex has revealed further insights into the nature of how the complex works. Activation by Wave-1, another member of the WASP family, also induces actin alterations in response to Rac1 signals upstream. Wave-1 is held in an inactive complex in the cytosol that is activated to allow Wave-1 to associate with Arp2/3. While WASP is activated by interaction with Cdc42, Wave-1, is activated by interaction with Rac1 and Nck. Wave-1 activation by Rac1 and Nck releases Wave-1 with Hspc300 to activate actin Y branching and polymerization by Arp2/3. Different members of this gene family may produce different actin cytoskeletal architectures. The immunological defects associated with mutation of the WASP gene, the Wiskott-Aldrich syndrome for which WASP was named, indicates the importance of this system for normal cellular function.

Members (12):
- RAC1 (Rac family small GTPase 1)
- WASF1 (WASP family member 1)
- PIR (pirin)
- ACTA1 (actin alpha 1, skeletal muscle)
- NCKAP1 (NCK associated protein 1)
- PSMA7 (proteasome 20S subunit alpha 7)
- WASF2 (WASP family member 2)
- NCK1 (NCK adaptor protein 1)
- WASF3 (WASP family member 3)
- WASL (WASP like actin nucleation promoting factor)
- ABI2 (abl interactor 2)
- NTRK1 (neurotrophic receptor tyrosine kinase 1)
